Organism: Homo sapiens
Source: Enrichr library Jensen COMPARTMENTS
Set type: proteins located in a subcellular compartment
Resource: http://compartments.jensenlab.org/

Genes (106):
- BMERB1 (bMERB domain containing 1)
- EXOC8 (exocyst complex component 8)
- PRSS8 (serine protease 8)
- CLOCK (clock circadian regulator)
- CFB (complement factor B)
- GCH1 (GTP cyclohydrolase 1)
- CNOT7 (CCR4-NOT transcription complex subunit 7)
- NOP14 (NOP14 nucleolar protein)
- ZNF703 (zinc finger protein 703)
- UBC (ubiquitin C)
- FOLH1 (folate hydrolase 1)
- MST1R (macrophage stimulating 1 receptor)
- GFPT2 (glutamine--fructose-6-phosphate transaminase 2)
- KDM4A (lysine demethylase 4A)
- WAC (WW domain containing adaptor with coiled-coil)
- CRY2 (cryptochrome circadian regulator 2)
- ALKBH1 (alkB homolog 1, histone H2A dioxygenase)
- CYP2A6 (cytochrome P450 family 2 subfamily A member 6)
- CRY1 (cryptochrome circadian regulator 1)
- CNOT6 (CCR4-NOT transcription complex subunit 6)
- UGT1A4 (UDP glucuronosyltransferase family 1 member A4)
- C9J9V8
- PNOC (prepronociceptin)
- GPBP1L1 (GC-rich promoter binding protein 1 like 1)
- RHCE (Rh blood group CcEe antigens)
- NSA2 (NSA2 ribosome biogenesis factor)
- HRAS (HRas proto-oncogene, GTPase)
- GALR3 (galanin receptor 3)
- VRK1 (VRK serine/threonine kinase 1)
- RSL24D1 (ribosomal L24 domain containing 1)
- MMAA (metabolism of cobalamin associated A)
- GPR180 (G protein-coupled receptor 180)
- RGMA (repulsive guidance molecule BMP co-receptor a)
- SYMPK (symplekin scaffold protein)
- BGLAP (bone gamma-carboxyglutamate protein)
- LORICRIN (loricrin cornified envelope precursor protein)
- CIPC (CLOCK interacting pacemaker)
- NPS (neuropeptide S)
- SSTR2 (somatostatin receptor 2)
- SNED1 (sushi, nidogen and EGF like domains 1)
- 61E3
- WDR12 (WD repeat domain 12)
- OMG (oligodendrocyte myelin glycoprotein)
- SSTR5 (somatostatin receptor 5)
- MST1 (macrophage stimulating 1)
- CSNK1E (casein kinase 1 epsilon)
- UGT1A10 (UDP glucuronosyltransferase family 1 member A10)
- MPG (N-methylpurine DNA glycosylase)
- LOC728888
- RPS2 (ribosomal protein S2)
- UGT1A6 (UDP glucuronosyltransferase family 1 member A6)
- SMS (spermine synthase)
- KCNH1 (potassium voltage-gated channel subfamily H member 1)
- NLE1 (notchless homolog 1)
- SSTR3 (somatostatin receptor 3)
- NPY1R (neuropeptide Y receptor Y1)
- CHL1 (cell adhesion molecule L1 like)
- CEBPZ (CCAAT enhancer binding protein zeta)
- PPRC1 (PPARG related coactivator 1)
- PDGFRA (platelet derived growth factor receptor alpha)
- CEACAM5 (CEA cell adhesion molecule 5)
- DESI2 (desumoylating isopeptidase 2)
- SMUG1 (single-strand-selective monofunctional uracil-DNA glycosylase 1)
- BOP1 (BOP1 ribosomal biogenesis factor)
- NOCT (nocturnin)
- UBE3B (ubiquitin protein ligase E3B)
- PDYN (prodynorphin)
- SST (somatostatin)
- PTPRM (protein tyrosine phosphatase receptor type M)
- UGT1A8 (UDP glucuronosyltransferase family 1 member A8)
- MRTO4 (MRT4 homolog, ribosome maturation factor)
- SERPIND1 (serpin family D member 1)
- MDN1 (midasin AAA ATPase 1)
- NOC3L (NOC3 like DNA replication regulator)
- PDCD11 (programmed cell death 11)
- PRRT2 (proline rich transmembrane protein 2)
- UGT1A5 (UDP glucuronosyltransferase family 1 member A5)
- CPM (carboxypeptidase M)
- ADIPOQ (adiponectin, C1Q and collagen domain containing)
- SSTR4 (somatostatin receptor 4)
- PGF (placental growth factor)
- GPSM2 (G protein signaling modulator 2)
- NPIPA1 (nuclear pore complex interacting protein family member A1)
- TIE1 (tyrosine kinase with immunoglobulin like and EGF like domains 1)
- CAT (catalase)
- UGT1A3 (UDP glucuronosyltransferase family 1 member A3)
- MLX (MAX dimerization protein MLX)
- HELT (helt bHLH transcription factor)
- FAM20C (FAM20C golgi associated secretory pathway kinase)
- PON1 (paraoxonase 1)
- MGMT (O-6-methylguanine-DNA methyltransferase)
- KRAS (KRas proto-oncogene, GTPase)
- GFPT1 (glutamine--fructose-6-phosphate transaminase 1)
- UGT1A9 (UDP glucuronosyltransferase family 1 member A9)
- TOB2 (transducer of ERBB2, 2)
- RAB1B (RAB1B, member RAS oncogene family)
- OPRL1 (opioid related nociceptin receptor 1)
- CHN2 (chimerin 2)
- OMP (olfactory marker protein)
- SSTR1 (somatostatin receptor 1)
- RPH3AL (rabphilin 3A like (without C2 domains))
- PER2 (period circadian regulator 2)
- LRRC8C (leucine rich repeat containing 8 VRAC subunit C)
- UGT1A7 (UDP glucuronosyltransferase family 1 member A7)
- NPL (N-acetylneuraminate pyruvate lyase)
- PARN (poly(A)-specific ribonuclease)

Gene list: Noc complex
